Organism: Homo sapiens
Source: ChEA3, Enrichr query co-occurrence library
Content: the 300 genes that most often appear with the factor in gene lists submitted for enrichment analysis

Co-occurring genes (299):
ATF3, CXCL10, BHLHE40, CCL2, AURKB, SOCS3, ICAM1, EGR1, EGR2, CD83, IRF8, IRF1, HOOK2, GBP2, SOCS1, STAT1, TNFAIP3, CD274, CD74, BCL3, IL1B, FOS, CDKN1A, RGS1, IFIT3,
PTGS2, NCOA3, DUSP5, BATF, CXCR4, CCL5, PSMB9, IER3, RGS2, BIRC3, TINAGL1, PLAUR, SERPINB8, ISG20, PLAU, IRF7, THBS1, TGM2, TNFRSF1B, CD44, ISG15, IL6, HMOX1, MT2A, CEBPB,
SPHK1, PRDM1, RGS16, DDIT4, PSMB8, RELB, IL7R, JUN, NFIL3, IFIT2, GADD45B, PLPPR3, ADM, UPP1, NIBAN1, TNFAIP2, GDF15, MAFB, IFITM1, SERPINE1, SOCS2, RSAD2, FOSL1, LONP1, SEC14L2,
JUNB, ITM2C, IFI44, CXXC1, IL10RA, PXDN, IFITM3, TIMP1, TGFBI, NFKBIA, DUSP6, PTP4A3, MX1, CISH, TRAF1, LGALS3, FSCN1, C3, CD14, CTSS, ARID5A, CTSC, GBP5, MYC, CSF1,
LGALS13, OASL, HBEGF, GLIPR2, DRAM1, SLC15A3, CH25H, LGALS1, CIITA, PARP14, ID3, GBP4, CEBPD, SGK1, LAPTM5, MMP9, VCAM1, PTGER4, PMAIP1, GBP1, LIF, FCER1G, GADD45A, FASN, MRTFA,
KLF4, C1QB, FOSL2, TNFSF10, TNF, S100A4, EMP3, ADAM19, DLEC1, CCN1, IFI35, CCL4, KLF6, USP18, TNC, GBP3, EMP1, TNFAIP6, CCND2, IFIH1, CASP1, CD40, RGS18, NFKB2, IL15RA,
LY86, CSTB, MAP3K8, LY6E, UBE2L6, MTHFD2, PLEK, WARS1, RUNX1, HOOK1, SERPINE2, TOX4, CD48, TNFSF13B, OAS3, BST2, IRF4, NPPC, FGL2, IFI30, ALOX5AP, BASP1, NR4A1, LYN, CASP4,
PARP9, ETS1, BTG2, ID2, EPSTI1, CD86, NCF2, HHAT, DUSP4, SRGN, TLR2, MAFF, EGR3, DDR2, CMPK2, CCND1, SAMSN1, CYP1B1, TUBB6, HCK, SLC7A5, LRIG1, STX11, SMIM29, VSIG2,
CCR1, SELL, RUNX3, PKN1, RTP4, ZFP36, PLSCR1, ITGB2, SDC4, CALHM6, AIF1, FN1, SLAMF7, ADAM8, BCL6, FGR, G0S2, CA2, C1QA, EBI3, IRF5, IER5, DUSP2, MCOLN2, CXCL2,
FXYD5, IL1RN, OAS2, BCAT1, DUSP12, NFKBIE, PTGS1, AXL, PHLDA1, CCR7, ARL4C, INHBA, IFIT1, RAC2, IGFBP4, NMI, LPAR1, CD38, C1QC, COTL1, PFKFB3, TRAF3, FOSB, CORO1A, ETS2,
PIK3AP1, SLC2A6, SEPSECS, VIM, CD69, SLAMF8, HLX, PRNP, THEMIS2, FANCA, TNFRSF9, PGF, CNTN1, SAMD9L, LGMN, GCH1, MARCKSL1, RNF19B, PPARG, PSMB10, SOAT2, NR4A3, SLC2A3, SLC16A3, NCF4,
GLIPR1, CAPG, IL1R2, LPL, CSF1R, CCN2, TNFRSF12A, RGS10, LCP2, ANXA1, NUPR1, ADORA2B, CXCL16, STAT4, MLKL, VCAN, S100A6, EFHD2, FCGR2B, KCNN4, FYB1, DOCK10, PTPRC, RASGRP1

Transcription factor: BATF3 (basic leucine zipper ATF-like transcription factor 3)
